NFAT5 (nuclear factor of activated T cells 5)
Homo sapiens, ChEA3 tissue library, pancreas

Content: genes co-expressed with the factor in samples of this tissue

Co-expressed genes (300):
TAS2R15P, SMG1, KMT2A, OCLM, NPIPB6, RP11-927P21.12, TPM3P1, EP300, OLA1P1, RP11-82O19.2, HIVEP1, RP11-274B21.1, RIMKLBP1, RP11-814E24.3, NPM1P30, PHF21A, AAK1, MFSD1P1, RPL12P20, ATXN7, LMLN, HNRNPA1P45, NUP214, HNRNPA1P15, MYSM1,
ANKHD1, LHX4, R3HDM1, RPL23AP34, ATXN2, MORF4L1P1, EBLN2, MTND5P26, MTND4P14, YBX1P8, RLIMP1, RP11-328C8.2, MTND1P11, ZDHHC14, REV3L, HNRNPA3P9, PFN1P2, MTCYBP3, MTND5P2, MTCO3P2, MTND4P10, USF3, HNRNPA1P29, RP11-571F15.2, HMGB3P7,
POU2F1, RFKP1, INO80D, AGO2, DMTF1, LRCH3, SCAF4, KCTD9P5, SPEN, LINC01347, TAC4, RP11-334A14.2, AC008074.1, MASP2, BRD7P4, AC012513.4, EMSY, PSMD10P1, MAPK6P3, MTND2P2, COX6CP13, NUTM2HP, RFX7, KMT2C, YLPM1,
RPL36AP33, RP11-677N16.1, CDK12, RP11-75A9.3, MTND5P14, NCOA6, RP11-359I18.1, ALMS1, DNAJC19P5, TRIM33, SPRED3, ZNF782, CRYZP1, RP11-182I10.1, ABI2, RP5-926E3.1, RP11-548H18.2, CALM2P2, PLGLB1, GPR135, RP11-382B18.5, NPAT, HNRNPH1P1, RP3-395C13.1, MTCYBP32,
CABS1, MTATP6P11, RP11-927P21.6, RALGAPA1P1, BMS1P1, CPNE8, RP11-289A15.1, MTCO3P17, RP11-759A9.2, AC124914.3, ASH1L, MLLT10, RBBP6, AL023875.1, QSER1, LSM3P4, AP000662.9, RP11-950K24.2, HNRNPRP1, MTRNR2L12, TET2, DDX3P1, ARID2, RP11-382A20.1, AC024067.1,
ETV6, HNRNPA1P68, OR7E7P, IQCN, RP11-1023L17.1, RP1-37M3.8, ZNF571, RPL7P39, NPM1P26, OR7E162P, CTD-2083E4.5, NPIPB4, RP11-295P9.13, CNOT4, RP11-332O19.2, RP4-631H13.6, MTCO3P35, KANSL1, HADHAP1, SLC24A1, C3orf49, PRPS1P2, MBD5, RP3-425C14.6, RP11-573M3.3,
MTND4LP21, NAA25, CPLANE1, RP11-17P16.2, HNRNPA1P76, CTD-2560C21.1, GATAD2B, RP11-537I16.2, FKBP6, RPL7P57, ZNF280C, MTCO2P11, SMG1P1, SPIN2A, RNF32, CTD-2339M3.1, SEC61A2, IDI2, PBOV1, KB-1907C4.2, RP3-406A7.5, ZNF462, HNRNPA3P10, MTRNR2L1, SUMO2P8,
RP11-271K11.5, LHFPL5, RAB11FIP1P1, PRDM2, AIG1P1, RP11-1113L8.6, MTCL2, DNAJC19P1, SAP130, MTND6P32, AC131056.6, OR5AU1, DDX18P1, AC004893.10, PHF12, ANP32AP1, PRRC2C, RP11-392A14.9, MTRNR2L8, RP11-290L1.4, HSPA8P19, SUMO2P14, LRRC37A3, WNK1, HELZ,
H2AZP4, NDUFA5P2, KMT2E, NPY6RP, HSPBAP1, RP11-174N3.4, AC009060.1, RP11-668G10.2, NF1, POM121C, MTATP6P19, CTD-2325K12.1, UBE2V1P1, LYG2, PHC3, AC002984.2, RP11-1109M24.14, RPS3P2, PCLO, RP11-384L8.2, MAMLD1, NANOGP5, PSMD8P1, EIF4A1P8, RP11-175P13.3,
AC016549.1, RP11-112L18.1, MTCO1P11, IKZF4, RP1-37N7.6, MTND4LP24, RP11-697H9.5, RP11-713H12.2, NPM1P41, KB-1205A7.1, USP24, WDR19, RP1-232L22__A.1, RBM26, RP11-317B17.4, RP11-1174L13.2, RP11-775J23.2, AC006133.3, CTA-298G8.2, PTP4A1P7, OMG, DAO, MTND4LP3, CYP2D8P, AURKAP1,
RP11-382D8.3, MTND4P32, DNAJC19P6, DNAJB7, AC069063.2, RP11-667K14.8, EEF1B2P7, OR10D3, RP11-347C12.1, NLRP11, TAS2R63P, BTBD18, RP11-159D12.5, MTND5P15, NCBP3, HNRNPA1P14, RP11-365D9.1, PABPC1P3, PROCA1, RP13-1056D16.2, SIMC1, TEX10, SETP5, RP11-592P9.3, GPR75,
RP11-493E3.1, RP11-393I2.2, HSPE1P28, UBE2Q2P8, RP11-434C1.6, INVS, VN1R82P, RPL7P49, HMGN1P2, RP11-56B16.2, POGZ, SUPT20H, RSL24D1P8, RP11-399E6.2, ATP5MFP6, HSPD1P11, RRM2P2, PHB1P9, CTB-95B16.1, MTRNR2L6, PAICSP1, PPP1R10, HIVEP3, GCNT7, NIPBL
